Structure: incisor
Species: Mus musculus
Database: Alliance of Genome Resources curated wild-type expression
Identifier: EMAPA:32889
Parent terms: is a tooth; part of jaw
Child terms with annotated genes: lower jaw incisor (886); upper jaw incisor (790); incisor epithelium (173); incisor mesenchyme (160); incisor dental pulp (19)
Aspect: anatomical structure
Further genes annotated only to more specific terms: 888

Genes expressed here (525):
- Abcb1a: (TS28, RT-PCR)
- Abcg1: (TS28, RT-PCR)
- Abcg2: (TS26, immunohistochemistry) PMID:21073982; (TS28, immunohistochemistry) PMID:21073982; 2 more
- Abi1: (TS28, RT-PCR)
- Ace: (TS28, RT-PCR)
- Ache (acetylcholinesterase): (TS28, RT-PCR)
- Acta1: (TS28, RT-PCR)
- Ada: (TS28, RT-PCR)
- Adcy4: (TS28, RT-PCR)
- Adcy5: (TS28, RT-PCR)
- Adk: (TS28, RT-PCR)
- Adora1: (TS28, RT-PCR)
- Adora2b: (TS28, RT-PCR)
- Adrb1: (TS28, RT-PCR)
- Ager: (TS28, RT-PCR)
- Ago1: (TS26, RT-PCR) PMID:20102707; (TS24, RT-PCR) PMID:20102707; 1 more
- Ago2: (TS21, RT-PCR) PMID:20102707; (TS24, RT-PCR) PMID:20102707; 1 more
- Ago3: (TS21, RT-PCR) PMID:20102707; (TS26, RT-PCR) PMID:20102707; 1 more
- Ago4: (TS26, RT-PCR) PMID:20102707; (TS24, RT-PCR) PMID:20102707; 1 more
- Aimp1: (TS23, RNA in situ) PMID:11232242
- Ak2: (TS28, RT-PCR)
- Akt1 (Akt serine/threonine kinase 1): (TS28, RT-PCR)
- Alas2 (aminolevulinic acid synthase 2, erythroid): (TS28, RT-PCR)
- Ambn: (TS27, RNA in situ) PMID:14551215; (TS27, RT-PCR) PMID:14551215; 3 more
- Amy: (TS28, RT-PCR)
- Ano1: (TS28, RNA in situ) PMID:19059364
- Ano10: (TS26, RNA in situ) PMID:19059364
- Ano3: (TS26, RNA in situ) PMID:19059364; (TS28, RNA in situ) PMID:19059364
- Ano6: (TS26, RNA in situ) PMID:19059364; (TS28, RNA in situ) PMID:19059364
- Anxa5: (TS28, RT-PCR)
- Apc: (TS28, RT-PCR)
- Apoe: (TS28, RT-PCR)
- Arg1: (TS28, RT-PCR)
- Art1: (TS28, RT-PCR)
- Ascl5 (achaete-scute family bHLH transcription factor 5): (TS27, northern) PMID:30426815; (TS27, western) PMID:30426815
- Atf1: (TS27, immunohistochemistry) PMID:29445242
- Atf3: (TS28, RT-PCR)
- Atp6v0d1: (TS28, RT-PCR)
- Aurkb: (TS28, RT-PCR)
- Bad: (TS28, RT-PCR)
- Bag1: (TS28, RT-PCR)
- Bak1: (TS28, RT-PCR)
- Bax (BCL2-associated X protein): (TS28, RT-PCR)
- Bcar1: (TS28, RT-PCR)
- Bcl2: (TS28, RT-PCR); (TS26, immunohistochemistry) PMID:8030757
- Bcl2l1: (TS28, RT-PCR)
- Bcl6: (TS28, RT-PCR)
- Bid: (TS28, RT-PCR)
- Bmi1: (TS26, immunohistochemistry) PMID:21073982; (TS27, immunohistochemistry) PMID:21073982; 1 more
- Bmp8a: (TS28, RT-PCR)
- Braf: (TS28, RT-PCR)
- Brca1: (TS28, RT-PCR)
- Brca2: (TS28, RT-PCR)
- Cacnb3 (calcium channel, voltage-dependent, beta 3 subunit): (TS28, RT-PCR)
- Calb1: (TS28, RT-PCR)
- Calb2: (TS28, RT-PCR)
- Calm4 (calmodulin 4): (TS24, immunohistochemistry) PMID:15922673
- Calm5: (TS24, immunohistochemistry) PMID:15922673
- Camk2a: (TS28, RT-PCR)
- Camk2b: (TS28, RT-PCR)
- Camk4: (TS28, RT-PCR)
- Casp2: (TS28, RT-PCR)
- Casp7: (TS25, immunohistochemistry) PMID:23713787
- Cck: (TS28, RT-PCR)
- Ccl9: (TS28, RT-PCR)
- Ccn2: (TS25, RNA in situ) PMID:15981023
- Ccna2: (TS28, RT-PCR)
- Ccnb1: (TS28, RT-PCR)
- Ccnd1: (TS28, RT-PCR)
- Ccnd2 (cyclin D2): (TS28, RT-PCR)
- Ccndbp1: (TS28, RT-PCR)
- Ccng1: (TS28, RT-PCR)
- Ccr2: (TS28, RT-PCR)
- Ccr5: (TS28, RT-PCR)
- Cd2: (TS28, RT-PCR)
- Cd22: (TS28, RT-PCR)
- Cd247: (TS28, RT-PCR)
- Cd38: (TS28, RT-PCR)
- Cd4: (TS28, RT-PCR)
- Cd40: (TS28, RT-PCR)
- Cd44: (TS28, RT-PCR)
- Cd47: (TS28, RT-PCR)
- Cd53: (TS28, RT-PCR)
- Cd55: (TS28, RT-PCR)
- Cd7 (CD7 antigen): (TS28, RT-PCR)
- Cd79b: (TS28, RT-PCR)
- Cd8b1: (TS28, RT-PCR)
- Cdc42 (cell division cycle 42): (TS27, immunohistochemistry) PMID:29684584; (TS28, RT-PCR)
- Cdca4: (TS22, RNA in situ) PMID:16546331; (TS21, RNA in situ) PMID:16546331; 1 more
- Cdh1: (TS28, RT-PCR)
- Cdk5: (TS28, RT-PCR)
- Cdk6: (TS27, RNA in situ) PMID:23684768; (TS24, RNA in situ) PMID:23684768
- Cebpz: (TS28, RT-PCR)
- Cemip2: (TS28, knock-in reporter) PMID:37449307
- Cep250: (TS28, RT-PCR)
- Cfl1: (TS24, RNA in situ) PMID:15649475
- Cftr: (TS28, RT-PCR)
- Chd2 (chromodomain helicase DNA binding protein 2): (TS22, RNA in situ) PMID:30277262
- Chd7 (chromodomain helicase DNA binding protein 7): (TS22, RNA in situ) PMID:30277262
- Chd8: (TS22, RNA in situ) PMID:30277262
- Chuk: (TS28, RT-PCR)
- Cidec (cell death-inducing DFFA-like effector c): (TS28, RT-PCR)
- Clgn: (TS28, RT-PCR)
- Clu: (TS26, RNA in situ) PMID:8354695
- Cmklr1: (TS27, immunohistochemistry) PMID:23053848
- Cnbp: (TS28, RT-PCR)
- Cnr1: (TS28, RT-PCR)
- Col1a1: (TS25, RNA in situ) PMID:15981023
- Col4a1: (TS28, RT-PCR)
- Cox4i1: (TS28, RT-PCR)
- Cp: (TS28, RT-PCR)
- Cr1l: (TS28, RT-PCR)
- Crip1: (TS28, RT-PCR)
- Csnk2a1: (TS28, RT-PCR)
- Ctcf: (TS28, RT-PCR)
- Cthrc1: (TS26, immunohistochemistry) PMID:16678498
- Ctnnb1: (TS28, RT-PCR)
- Cxcl12: (TS28, RT-PCR)
- Cybb: (TS28, RT-PCR)
- Cyp7b1: (TS28, RT-PCR)
- Dad1: (TS28, RT-PCR)
- Dag1: (TS28, RT-PCR)
- Ddx3x: (TS28, RT-PCR)
- Dgcr2: (TS28, RT-PCR)
- Dicer1: (TS26, RT-PCR) PMID:20102707; (TS24, RT-PCR) PMID:20102707; 1 more
- Dipk2a (divergent protein kinase domain 2A): (TS27, RNA in situ) PMID:18651652; (TS28, RNA in situ) PMID:18651652
- Dlx2: (TS27, RNA in situ) PMID:1687503
- Dlx3: (TS28, immunohistochemistry) PMID:37213079; (TS21, RNA in situ) PMID:7893603; 1 more
- Dlx5: (TS26, RNA in situ) PMID:10433912
- Dmp1: (TS28, immunohistochemistry) PMID:19001636; (TS27, immunohistochemistry) PMID:19001636; 2 more
- Dnajc2: (TS28, RT-PCR)
- Dnajc3: (TS28, RT-PCR)
- Dpysl4: (TS26, RNA in situ) PMID:23630450; (TS22, RNA in situ) PMID:23630450; 1 more
- Drd1: (TS28, RT-PCR)
- Drd2: (TS28, RT-PCR)
- Drd4: (TS28, RT-PCR)
- Drosha: (TS26, RT-PCR) PMID:20102707; (TS21, RT-PCR) PMID:20102707; 1 more
- Drp2: (TS28, RT-PCR)
- Dsc2: (TS28, RT-PCR)
- Dsc3 (desmocollin 3): (TS27, RT-PCR) PMID:41253053
- Dspp: (TS28, RNA in situ) PMID:26780724; (TS25, RNA in situ) PMID:26780724; 7 more
- Dusp10 (dual specificity phosphatase 10): (TS27, immunohistochemistry) PMID:29445242
- Dvl2: (TS28, RT-PCR)
- Dvl3: (TS28, RT-PCR)
- Dync1i2: (TS21, RNA in situ) PMID:10049579
- Edar: (TS22, RNA in situ) PMID:11023871
- Edn1: (TS28, RT-PCR)
- Eef1a1 (eukaryotic translation elongation factor 1 alpha 1): (TS28, RT-PCR)
- Eef1a2: (TS28, RT-PCR)
- Efs: (TS28, RT-PCR)
- Egf: (TS28, RT-PCR)
- Ei24: (TS28, RT-PCR)
- Eif3i: (TS27, immunohistochemistry) PMID:22260994; (TS28, immunohistochemistry) PMID:22260994
- En1: (TS28, RT-PCR)
- En2: (TS28, RT-PCR)
- Eno2: (TS28, RT-PCR)
- Eno3: (TS28, RT-PCR)
- Ephb4: (TS28, RT-PCR)
- Erbb2: (TS28, RT-PCR)
- Erbb3: (TS28, RT-PCR)
- Ercc3: (TS24, RNA in situ) PMID:23239958; (TS27, RNA in situ) PMID:23239958
- Esr1: (TS28, RT-PCR)
- Ezh2: (TS28, RT-PCR)
- Ezr: (TS28, RT-PCR)
- F7: (TS28, RT-PCR)
- F8: (TS28, RT-PCR)
- Fabp3: (TS28, RT-PCR)
- Fabp6: (TS28, RT-PCR)
- Fadd: (TS28, RT-PCR)
- Faf1: (TS28, RT-PCR)
- Fas: (TS28, RT-PCR)
- Fasl: (TS28, RT-PCR)
- Fbp2: (TS28, RT-PCR)
- Fgd1: (TS28, RT-PCR)
- Fgf10: (TS24, RNA in situ) PMID:12489159; (TS26, RNA in situ) PMID:12489159
- Fgf9: (TS28, RT-PCR)
- Fgfr1: (TS28, RT-PCR)
- Fkbp5: (TS28, RT-PCR)
- Flot2 (flotillin 2): (TS28, RT-PCR)
- Flt1: (TS28, RT-PCR)
- Fnta: (TS28, RT-PCR)
- Fos: (TS28, RT-PCR)
- Fpgs: (TS28, RT-PCR)
- Frk: (TS28, RT-PCR)
- Fst: (TS24, RNA in situ) PMID:23684768
- Fus: (TS21, RNA in situ) PMID:12950080
- Gad1: (TS28, RT-PCR)
- Gad2: (TS28, RT-PCR)
- Gal: (TS28, RT-PCR)
- Gas1: (TS28, RT-PCR)
- Gcdh: (TS28, RT-PCR)
- Gck: (TS28, RT-PCR)
- Gcsam: (TS28, RT-PCR)
- Gdnf: (TS28, RT-PCR)
- Ghr: (TS28, RT-PCR)
- Ghrh: (TS28, RT-PCR)
- Gja1: (TS21, RNA in situ) PMID:14729836
- Gla (galactosidase, alpha): (TS28, RT-PCR)
- Glrp1: (TS28, RT-PCR)
- Gnb1: (TS28, RT-PCR)
- Gnrh1: (TS25, immunohistochemistry) PMID:17948256; (TS28, immunohistochemistry) PMID:17948256; 2 more
- Gpr19: (TS28, RT-PCR)
- Gpr65: (TS28, RT-PCR)
- Gpr83: (TS28, RT-PCR)
- Grb2: (TS28, RT-PCR)
- Gria1 (glutamate receptor, ionotropic, AMPA1 (alpha 1)): (TS28, RT-PCR)
- Grid1: (TS28, RT-PCR)
- Gsdme: (TS28, RT-PCR)
- Gstt2: (TS28, RT-PCR)
- Gsx1: (TS28, RT-PCR)
- H2-D1: (TS28, RT-PCR)
- H2-DMa: (TS28, RT-PCR)
- H2-DMb1: (TS28, RT-PCR)
- Hadh: (TS28, RT-PCR)
- Hars1: (TS28, RT-PCR)
- Hccs: (TS28, RT-PCR)
- Hgf: (TS28, RT-PCR)
- Hoxc8: (TS28, RT-PCR)
- Hoxd4: (TS28, RT-PCR)
- Hspa1l: (TS28, RT-PCR)
- Hspa4l (heat shock protein 4 like): (TS28, RT-PCR)
- Hspa5: (TS27, immunohistochemistry) PMID:22527697; (TS28, RT-PCR); 1 more
- Hspb1: (TS28, RT-PCR)
- Hspg2 (perlecan (heparan sulfate proteoglycan 2)): (TS28, RT-PCR)
- Hsph1: (TS28, RT-PCR)
- Htr1b: (TS28, RT-PCR)
- Htr1d: (TS28, RT-PCR)
- Htr1f: (TS28, RT-PCR)
- Htr2b: (TS28, RT-PCR)
- Htr5a: (TS28, RT-PCR)
- Htr5b (5-hydroxytryptamine (serotonin) receptor 5B): (TS28, RT-PCR)
- Htr7: (TS28, RT-PCR)
- Id1: (TS28, RT-PCR)
- Idh2: (TS28, RT-PCR)
- Igf1r: (TS28, RT-PCR)
- Igf2: (TS28, RT-PCR)
- Igf2r: (TS28, RT-PCR)
- Igfbp7: (TS28, RT-PCR)
- Igh-V7183: (TS28, RT-PCR)
- Igkc: (TS28, RT-PCR)
- Il11ra2 (interleukin 11 receptor subunit alpha 2): (TS23, RNA in situ) PMID:7813775
- Il2rg: (TS28, RT-PCR)
- Ilk: (TS28, RT-PCR)
- Irf6: (TS27, RNA in situ) PMID:23239958; (TS24, RNA in situ) PMID:23239958; 2 more
- Irf9: (TS28, RT-PCR)
- Irgm1: (TS28, RT-PCR)
- Irs1: (TS28, RT-PCR)
- Isl1: (TS28, RT-PCR) PMID:17948256
- Itga2: (TS26, immunohistochemistry) PMID:7521231; (TS28, RT-PCR); 1 more
- Itga3: (TS28, RT-PCR)
- Itga4: (TS28, RT-PCR)
- Itga5: (TS28, RT-PCR)
- Itga6: (TS28, RT-PCR); (TS22, immunohistochemistry) PMID:11669375
- Itga7: (TS28, RT-PCR)
- Itgav: (TS27, immunohistochemistry) PMID:42566994
- Itgb1: (TS26, RNA in situ) PMID:7521231; (TS28, RT-PCR)
- Itgb2: (TS28, RT-PCR)
- Itgb4: (TS28, RT-PCR)
- Itgb5: (TS28, RT-PCR)
- Itgb6: (TS27, immunohistochemistry) PMID:42566994
- Jag2: (TS26, RNA in situ) PMID:15721140; (TS25, RNA in situ) PMID:15721140
- Jak1: (TS28, RT-PCR)
- Jak2: (TS28, RT-PCR)
- Jak3: (TS28, RT-PCR)
- Jun: (TS28, RT-PCR)
- Jund: (TS28, RT-PCR)
- Jup: (TS28, RT-PCR)
- Kap: (TS28, RT-PCR)
- Kcnab2 (potassium voltage-gated channel, shaker-related subfamily, beta member 2): (TS28, RT-PCR)
- Kcnh1: (TS28, RT-PCR)
- Kcnj12: (TS28, RT-PCR)
- Kcnj3: (TS28, RT-PCR)
- Kcnma1: (TS28, RT-PCR)
- Kdr: (TS28, RT-PCR)
- Klf3: (TS28, RT-PCR)
- Klk1b4: (TS28, RT-PCR)
- Kpna1 (karyopherin subunit alpha 1): (TS28, RT-PCR)
- Kpna2: (TS28, RT-PCR)
- Kras: (TS28, RT-PCR)
- Krit1: (TS22, RNA in situ) PMID:12204286
- Lamb3: (TS28, RT-PCR)
- Lamc2: (TS26, immunohistochemistry) PMID:11669375
- Laptm4a: (TS28, RT-PCR)
- Laptm5: (TS28, RT-PCR)
- Lep: (TS28, RT-PCR)
- Lepr: (TS28, RT-PCR)
- Lgals3bp: (TS28, RT-PCR)
- Limk1: (TS28, RT-PCR)
- Lmnb1: (TS28, RT-PCR)
- Lpar1: (TS28, RT-PCR)
- Ltbr: (TS28, RT-PCR)
- Lyn: (TS28, RT-PCR)
- Mag: (TS28, RT-PCR)
- Map2k1: (TS24, RNA in situ) PMID:23239958; (TS22, RNA in situ) PMID:23239958
- Map2k6: (TS28, RT-PCR)
- Map3k1: (TS28, RT-PCR)
- Map4k2: (TS28, RT-PCR)
- Mapk1: (TS28, RT-PCR)
- Mapk3: (TS28, RT-PCR)
- Mapre1: (TS28, RT-PCR)
- Mcl1: (TS28, RT-PCR)
- Mcm7: (TS28, RT-PCR)
- Mdm2: (TS28, RT-PCR); (TS26, RNA in situ) PMID:9651526; 2 more
- Mea1: (TS28, RT-PCR)
- Mir141 (microRNA 141): (TS24, RNA in situ) PMID:20102707
- Mir193a: (TS22, RNA in situ) PMID:22753148
- Mir31: (TS24, RNA in situ) PMID:20102707
- Mir455: (TS26, RNA in situ) PMID:20102707
- Mir711: (TS26, RNA in situ) PMID:20102707
- Mir875: (TS24, RNA in situ) PMID:20102707
- Mitf: (TS28, RT-PCR)
- Mki67: (TS27, immunohistochemistry) PMID:30426815; (TS27, immunohistochemistry) PMID:28345658; 1 more
- Mme: (TS28, RT-PCR)
- Mmp20: (TS28, northern) PMID:11023266
- Mnat1: (TS28, RT-PCR)
- Mns1: (TS28, RT-PCR)
- Ms4a1: (TS28, RT-PCR)
- Msr1: (TS28, RT-PCR)
- Msx1: (TS21, RNA in situ) PMID:1680043; (TS23, RNA in situ) PMID:1680043; 1 more
- mt-Nd3: (TS28, RT-PCR)
- Mtcp1: (TS28, RT-PCR)
- Myf5: (TS28, RT-PCR)
- Myh11: (TS28, RT-PCR)
- Myl4: (TS28, RT-PCR)
- Myl6: (TS28, RT-PCR)
- Nefh: (TS28, RT-PCR)
- Nefl: (TS28, RT-PCR)
- Nf1: (TS28, RT-PCR)
- Nfkbia: (TS22, RNA in situ) PMID:23239958; (TS24, RNA in situ) PMID:23239958
- Ngf: (TS28, RT-PCR)
- Nid1: (TS28, RT-PCR)
- Noa1: (TS22, RNA in situ) PMID:16380119
- Nos1: (TS28, RT-PCR)
- Nos2 (nitric oxide synthase 2, inducible): (TS28, RT-PCR)
- Nos3: (TS28, RT-PCR)
- Notch1: (TS28, immunohistochemistry) PMID:23841055; (TS28, RT-PCR); 1 more
- Notch3: (TS28, RT-PCR)
- Notch4: (TS28, RT-PCR)
- Nr2c2: (TS28, RT-PCR)
- Nt5e: (TS28, RT-PCR)
- Ntan1 (N-terminal Asn amidase): (TS28, RT-PCR)
- Numb: (TS28, immunohistochemistry) PMID:23841055
- Oaz1: (TS28, RT-PCR)
- Ocln: (TS28, RT-PCR)
- Omd: (TS28, western) PMID:22355375
- Opa3: (TS26, RNA in situ) PMID:27106103
- Opn1sw: (TS28, RT-PCR)
- Oprl1: (TS28, RT-PCR)
- P2ry1: (TS28, RT-PCR)
- Pafah1b2: (TS28, RT-PCR)
- Pafah1b3: (TS28, RT-PCR)
- Pcsk5: (TS26, RNA in situ) PMID:16354705; (TS28, RNA in situ) PMID:16354705
- Pde1c: (TS28, RT-PCR)
- Pdgfa (platelet derived growth factor, alpha): (TS28, RT-PCR)
- Pdia3: (TS28, RT-PCR)
- Penk: (TS28, RT-PCR)
- Pepd: (TS28, RT-PCR)
- Per2 (period circadian clock 2): (TS28, immunohistochemistry) PMID:21156215
- Phex: (TS28, northern) PMID:9524191
- Pias1: (TS24, RT-PCR) PMID:23515314
- Pias4: (TS24, RT-PCR) PMID:23515314
- Pitx2: (TS26, immunohistochemistry) PMID:10822271; (TS21, RNA in situ) PMID:9541211
- Pitx3: (TS23, RNA in situ) PMID:9620774
- Pkia: (TS28, RT-PCR)
- Pkp1: (TS27, immunohistochemistry) PMID:27015268
- Pla2g2c: (TS28, RT-PCR)
- Plcg1: (TS28, RT-PCR)
- Pml: (TS28, RT-PCR)
- Pno1: (TS28, RNA in situ) PMID:23029399
- Pnoc: (TS28, RT-PCR)
- Pon1: (TS28, RT-PCR)
- Pon2: (TS28, RT-PCR)
- Pon3: (TS28, RT-PCR)
- Postn: (TS28, RT-PCR) PMID:15042709; (TS27, immunohistochemistry) PMID:15042709
- Pou2af1: (TS28, RT-PCR)
- Pou2f1: (TS28, RT-PCR) PMID:17948256
- Pou3f1: (TS28, RT-PCR) PMID:17948256
- Pou5f1: (TS28, immunohistochemistry) PMID:21073982; (TS27, immunohistochemistry) PMID:21073982
- Ppm1g: (TS28, RT-PCR)
- Ppox: (TS28, RT-PCR)
- Prdx2: (TS28, RT-PCR)
- Prdx3: (TS28, RT-PCR)
- Prkaca: (TS28, RT-PCR)
- Prkacb: (TS28, RT-PCR)
- Prkar1b: (TS28, RT-PCR)
- Prkar2a: (TS28, RT-PCR)
- Prkca: (TS28, RT-PCR)
- Prkcd: (TS28, RT-PCR)
- Prkcg: (TS28, RT-PCR)
- Prkch: (TS28, RT-PCR)
- Prkcq: (TS28, RT-PCR)
- Prkcz: (TS28, RT-PCR)
- Prkd1: (TS28, RT-PCR)
- Prlr: (TS28, RT-PCR)
- Prnp: (TS26, immunohistochemistry) PMID:21083616
- Psap (prosaposin): (TS28, RT-PCR)
- Psen1: (TS28, RT-PCR)
- Psmc1: (TS28, RT-PCR)
- Ptgdr (prostaglandin D receptor): (TS28, RT-PCR)
- Ptger1: (TS28, RT-PCR)
- Ptger2: (TS28, RT-PCR)
- Ptger3: (TS28, RT-PCR)
- Ptgir: (TS28, RT-PCR)
- Ptk2: (TS28, RT-PCR)
- Ptn: (TS28, RT-PCR); (TS27, immunohistochemistry) PMID:22382872; 1 more
- Ptpn11: (TS28, RT-PCR)
- Ptpn18: (TS28, RT-PCR)
- Pvalb: (TS28, RT-PCR)
- Rad21: (TS28, RT-PCR)
- Rara: (TS28, RT-PCR)
- Rarg: (TS28, RT-PCR)
- Rb1: (TS27, RNA in situ) PMID:22300525
- Rcor2: (TS24, RNA in situ) PMID:11578870
- Ret: (TS28, RT-PCR)
- Rgl2: (TS28, RT-PCR)
- Rhod: (TS28, RT-PCR)
- Rida: (TS28, RT-PCR)
- Rnase1: (TS28, RT-PCR)
- Rora: (TS28, RT-PCR)
- Rps29: (TS28, RT-PCR)
- Rps4x: (TS28, RT-PCR)
- Rps6: (TS27, immunohistochemistry) PMID:23053848
- Rpsa: (TS28, RT-PCR)
- Rras (RAS oncogene related): (TS28, RT-PCR)
- Rtkn (rhotekin): (TS28, RT-PCR)
- Runx2: (TS25, RNA in situ) PMID:15981023; (TS27, immunohistochemistry) PMID:23053848
- Ryk: (TS28, RT-PCR)
- S100a6: (TS28, immunohistochemistry) PMID:38593315
- S1pr3: (TS26, RNA in situ) PMID:9931453; (TS22, RNA in situ) PMID:9931453
- Scg3: (TS28, RT-PCR)
- Scube3: (TS21, knock-in reporter) PMID:20957652
- Sdc4: (TS28, immunohistochemistry) PMID:25174688
- Sdf4: (TS28, RT-PCR)
- Sele: (TS28, RT-PCR)
- Sem1: (TS28, RT-PCR)
- Serpinb5: (TS28, RT-PCR)
- Sfrp5: (TS23, RNA in situ) PMID:26483492
- Sh3pxd2b: (TS26, RNA in situ) PMID:20137777
- Shc3: (TS28, RT-PCR)
- Shh: (TS22, RNA in situ) PMID:19394325; (TS23, RNA in situ) PMID:19394325; 3 more
- Slc11a1: (TS28, RT-PCR)
- Slc1a1: (TS28, RT-PCR)
- Slc1a2 (solute carrier family 1 (glial high affinity glutamate transporter), member 2): (TS28, RT-PCR)
- Slc22a6: (TS28, RT-PCR)
- Slc23a3: (TS28, RT-PCR)
- Slc26a2: (TS28, RT-PCR)
- Slc2a1: (TS28, RT-PCR)
- Slc2a3 (solute carrier family 2 (facilitated glucose transporter), member 3): (TS28, RT-PCR)
- Slc2a4: (TS28, RT-PCR)
- Slc34a1: (TS28, RT-PCR)
- Slc6a12: (TS28, RT-PCR)
- Slc6a13: (TS28, RT-PCR)
- Slc6a9: (TS28, RT-PCR)
- Smc2: (TS28, RT-PCR)
- Smoc1: (TS22, RT-PCR) PMID:32908163
- Smoc2: (TS22, RNA in situ) PMID:22152679; (TS22, RT-PCR) PMID:32908163
- Sostdc1: (TS21, RNA in situ) PMID:19141669
- Sox11: (TS28, RT-PCR)
- Sox15: (TS28, RT-PCR)
- Sox2: (TS28, immunohistochemistry) PMID:22835638; (TS28, RT-PCR)
- Sox4: (TS28, RT-PCR)
- Sox6: (TS28, RT-PCR)
- Sox8: (TS28, RT-PCR)
- Sox9: (TS28, RT-PCR)
- Sp6: (TS27, RT-PCR) PMID:14551215
- Sqle: (TS28, RT-PCR)
- Sqstm1: (TS28, RT-PCR)
- Srms: (TS28, RT-PCR)
- Sstr4: (TS28, RT-PCR)
- St8sia1: (TS28, RT-PCR)
- Stat1: (TS28, RT-PCR)
- Stat3: (TS24, immunohistochemistry) PMID:29550820; (TS28, immunohistochemistry) PMID:29550820; 3 more
- Stat5a: (TS28, RT-PCR)
- Stat5b (signal transducer and activator of transcription 5B): (TS28, RT-PCR)
- Stau1: (TS24, RT-PCR) PMID:20102707; (TS21, RT-PCR) PMID:20102707; 1 more
- Stau2: (TS21, RT-PCR) PMID:20102707; (TS26, RT-PCR) PMID:20102707; 1 more
- Stub1 (STIP1 homology and U-Box containing protein 1): (TS27, immunohistochemistry) PMID:37213079; (TS27, RNA in situ) PMID:37213079; 1 more
- Tac2: (TS28, RT-PCR)
- Tacr3: (TS28, RT-PCR)
- Tank: (TS28, RT-PCR)
- Tbxa2r (thromboxane A2 receptor): (TS28, RT-PCR)
- Tent5a: (TS27, RNA in situ) PMID:19740458
- Tfb2m: (TS28, RT-PCR)
- Tgfa: (TS28, RT-PCR)
- Tjp1: (TS28, RT-PCR); (TS27, immunohistochemistry) PMID:27015268
- Tkt: (TS28, RT-PCR)
- Tmpo: (TS28, RT-PCR)
- Tnf: (TS28, RT-PCR)
- Tnrc6a: (TS26, RT-PCR) PMID:20102707; (TS21, RT-PCR) PMID:20102707; 1 more
- Tpsab1 (tryptase alpha/beta 1): (TS28, RT-PCR)
- Trac: (TS28, RT-PCR)
- Trbv14: (TS28, RT-PCR)
- Trp53 (transformation related protein 53): (TS28, RT-PCR)
- Tsg101: (TS28, RT-PCR)
- Tubb2a: (TS28, RT-PCR)
- Tubb4a: (TS28, RT-PCR)
- Tubb5: (TS28, RT-PCR)
- Ube2h: (TS28, RT-PCR)
- Usp10: (TS28, RT-PCR)
- Utrn: (TS28, RT-PCR)
- Vcl: (TS28, RT-PCR)
- Vegfa: (TS28, RT-PCR)
- Vegfb (vascular endothelial growth factor B): (TS28, RT-PCR)
- Vps35: (TS28, RT-PCR)
- Vwde: (TS26, RNA in situ) PMID:41253053
- Wnt1: (TS28, RT-PCR)
- Wnt10b: (TS22, RNA in situ) PMID:27321946
- Wnt11: (TS28, RT-PCR); (TS27, RNA in situ) PMID:23684768
- Wnt3: (TS28, RT-PCR)
- Wnt3a: (TS28, RT-PCR)
- Wnt5a: (TS28, RT-PCR)
- Wnt5b (WNT family member 5B): (TS28, RT-PCR)
- Wnt7a: (TS28, RT-PCR)
- Xiap: (TS28, RT-PCR)
- Xrcc1: (TS28, RT-PCR)
- Yap1: (TS24, immunohistochemistry) PMID:21073982; (TS21, immunohistochemistry) PMID:21073982; 4 more
- Ywhah: (TS28, RT-PCR)
- Ywhaq: (TS28, RT-PCR)
- Ywhaz: (TS28, RT-PCR)
- Zfp354a: (TS28, RT-PCR)
- Zfp36: (TS28, RT-PCR)
- Zfp36l1: (TS28, RT-PCR)
- Zfp422: (TS28, immunohistochemistry) PMID:12489153; (TS28, northern) PMID:12489153
- Zic2: (TS28, RT-PCR)
- Zrsr2: (TS28, RT-PCR)
